Chronic kidney disease stage 1
Homo sapiens, DisGeNET, all sources

UMLS: C2316401
Class: Disease or Syndrome

Score below 0.1, mostly text-mined (7):
- KL (klotho)
- LCN2 (lipocalin 2)
- CXCL12 (C-X-C motif chemokine ligand 12)
- SOD2 (superoxide dismutase 2)
- TG (thyroglobulin)
- RAPGEF5 (Rap guanine nucleotide exchange factor 5)
- CD274 (CD274 molecule)
